Organism: Homo sapiens
Source: Harmonizome dataset GeneRIF Biological Term Annotations
Set type: biological term
Association: gene-biological term associations from literature-supported statements describing functions of genes
Measurement: association by literature curation

Genes (20):
ACVR1, ADRB2, BMP2, BMP7, CFH, CFLAR, CYP11B2, FAIM, FAIM2, FRZB, GNAS, GNRH1, GNRHR, LEP, LEPR, RELN, TGFB2, TGFB3, TLR4, VEGFA

Gene set: heterotopic
